propionate-CoA ligase activity
Xenopus laevis, Gene Ontology annotations

Catalysis of the reaction: ATP + propanoate + CoA = AMP + diphosphate + propanoyl-CoA.

Identifier: GO:0050218
Parent terms: is a short-chain fatty acid-CoA ligase activity
Aspect: molecular function
Evidence codes: IEA electronic annotation

Genes annotated directly: enables, IEA (5):
acss1.L, acss1.S, acss2.2.L, acss2.L, acss3.L
